PHKA1P1 (Homo sapiens): relations recorded in curated interaction databases

PHKA1P1 interacts with DDX39A (BioGRID) [PMID 32393512].